Organism: Homo sapiens
Source: Harmonizome
SNP-phenotype associations curated by ClinVar users from various sources

CLN8 (Ceroid lipofuscinosis neuronal 8)
CEP152 (Microcephaly 9, primary, autosomal recessive)
HSPB1 (Charcot-Marie-Tooth disease type 2F)
WDR19 (Cranioectodermal dysplasia 4)
SARDH (Sarcosine dehydrogenase deficiency)
ERMAP (Antigen in Scianna blood group system)
EDN3 (Waardenburg syndrome type 4B)
DHTKD1 (Charcot-Marie-Tooth disease, axonal, type 2q)
PRRT2 (Infantile convulsions and paroxysmal choreoathetosis, familial)
MYO6 (Sensorineural deafness with hypertrophic cardiomyopathy)
HADH (Hyperinsulinemic hypoglycemia, familial, 4)
IQCB1 (Senior-Loken syndrome 5)
ZBTB18 (Chromosome 1q43-q44 deletion syndrome)
FBXL4 (Mitochondrial DNA depletion syndrome 13 (encephalomyopathic type))
CR2 (Common variable immunodeficiency 7)
GNAT1 (Congenital stationary night blindness, autosomal dominant 3)
ABCA1 (Familial hypoalphalipoproteinemia; OMIM mapping confirmed by DO. [LS]. (Human Disease Ontology, DOID_1388))
ASAH1 (Jankovic Rivera syndrome)
HEXA (Tay-Sachs disease, B1 variant)
CFB (Complement factor B deficiency)
PAX6 (Optic nerve hypoplasia, bilateral)
LITAF (Charcot-Marie-Tooth disease, type IC)
PRLR (Multiple fibroadenomas of the breast)
STAT1 (Immunodeficiency 31a)
NBAS (Short stature, optic nerve atrophy, and pelger-huet anomaly)
SPINK5 (Netherton syndrome; OMIM mapping confirmed by DO. [SN]. (Human Disease Ontology, DOID_0050474))
TUBB4A (Autosomal dominant torsion dystonia 4)
DYSF (Limb-girdle muscular dystrophy, type 2B)
ZNF644 (Myopia 21, autosomal dominant)
KHK (Fructosuria, essential)

Collection: ClinVar Gene-Phenotype Associations
